Organism: Drosophila melanogaster
Source: FlyBase phenotype annotations (phenotypic class, or the anatomical structure affected)
Aspect: phenotypic class

Genes whose perturbation gives this phenotype (24):
- alka (alkaliphile): alka<1> PMID:36941450
- Fkbp12 (FK506-binding protein 12kD): Fkbp12<KG00828> PMID:27803160
- Gr22e (Gustatory receptor 22e): Gr22e<LL05566> (adult stage) PMID:35346814
- Gr5a (Gustatory receptor 5a): Gr5a<LEXA> PMID:25702577; Gr5a<ΔEP5> PMID:17988633
- Gr64a (Gustatory receptor 64a): Gr64a<GAL4> PMID:25702577; Gr64a<1> PMID:17988633
- Gr64b (Gustatory receptor 64b): Gr64b<LEXA> PMID:25702577
- Gr64c (Gustatory receptor 64c): Gr64c<LEXA> PMID:25702577
- Gr64e (Gustatory receptor 64e): Gr64e<LEXA> PMID:25702577
- Gr64f (Gustatory receptor 64f): Gr64f<LEXA> PMID:25702577
- Gr98a (Gustatory receptor 98a): Gr98a<1> (adult stage) PMID:35346814
- Gr9a (Gustatory receptor 9a): Gr9a<1> (adult stage) PMID:35346814
- Ih (I[[h]] channel): Ih<f03355> (recessive) PMID:22314484; Ih<f01485> PMID:22314484
- Ir25a (Ionotropic receptor 25a): Ir25a<2> PMID:38573740
- Ir52c (Ionotropic receptor 52c): Ir52c<MB04402> PMID:29231818
- Ir56b (Ionotropic receptor 56b): Ir56b<1.CRISPR> PMID:35294865; Ir56b<GAL4> PMID:35294865
- Ir76b (Ionotropic receptor 76b): Ir76b<1> PMID:29231818; Ir76b<1> PMID:38573740
- Lk (Leucokinin): Lk<GAL4::VP16> (adult stage, dominant) PMID:30457986
- Lkr (Leucokinin receptor): Lkr<GAL4::VP16> (adult stage, recessive) PMID:30457986
- Mip (Myoinhibiting peptide precursor): Mip<1> (adult stage) PMID:26948873
- OtopLa (Otopetrin-like a): OtopLa<lexA1> PMID:34911758; OtopLa<1> PMID:34140480
- Poxn (Pox neuro): Poxn<ΔM22-B5> PMID:20445050; Poxn<70> PMID:34911758
- ppk28 (pickpocket 28): ppk28<Δ> PMID:20445050
- Root (Rootletin): Root<66> (recessive) PMID:26483560
- Tmem63 (Transmembrane protein 63): Tmem63<2> (adult stage) PMID:33657409; Tmem63<1> (adult stage) PMID:33657409

Further genes annotated to more specific terms (4):
- dnc (dunce)
- cab (cabbage)
- DopEcR (Dopamine/Ecdysteroid receptor)
- tap (target of Poxn)

Phenotype: abnormal proboscis extension reflex
Phenotype that is any abnormality in proboscis extension reflex (GO:0007637). 'proboscis extension reflex' is defined as: 'The extension, through direct muscle actions, of the proboscis (the trunk-like extension of the mouthparts on the adult external head) in response to a nutritional stimulus.'
Identifier: FBcv:0000680
Synonyms: proboscis extension reflex defective
Parent terms: is a abnormal chemosensory behavior
Child terms with annotated genes: abnormal tarsal response (5)
